GO term: establishment of protein-containing complex localization to telomere
Species: Sus scrofa
Database: Gene Ontology annotations
Description: The directed movement of a protein-containing macromolecular complex to a specific location in the telomeric region of a chromosome.
Identifier: GO:0097695
Synonyms: establishment of macromolecular complex localisation to telomere
Parent terms: is a establishment of localization; part of macromolecule localization
Aspect: biological process
Evidence codes: IEA electronic annotation

Genes annotated directly (1):
- ATM (ATM serine/threonine kinase): involved in, IEA
